Craniosynostosis
Homo sapiens, Enrichr library Rare Diseases AutoRIF ARCHS4 Predictions

Set type: genes associated with a disease
Resource: https://amp.pharm.mssm.edu/geneshot/

Genes (200):
A2M, ABL1, ACIN1, ACTN1, ACTN4, ADAMTS7, ADGRA2, AGT, AJUBA, AKT1, ALDH4A1, AMBP, ANKRD52, ANTXR1, AP3D1, APOH, APP, ARFGAP1, ARHGAP35, ARHGEF11, ARHGEF17, ARHGEF40, ASGR2, ATN1, ATRN,
BAG6, BCAR1, BMP1, BOK, C1R, C1S, C4A, CARM1, CD151, CD276, CD81, CDC42BPB, CDC42EP1, CDH11, CEMIP2, CHPF, CHPF2, CIC, CKAP4, CLIC4, CNOT12, COL16A1, COL18A1, COL1A1, COL27A1,
COL5A1, COL5A2, COL6A1, COL6A2, CTIF, CTNNA1, CTNND1, CUL7, DAB2IP, DAG1, DDR2, DVL3, EFEMP2, EMILIN1, EPB41L2, EPHB4, ERF, EVC, EXOC7, EXT1, F2, FAM168B, FERMT2, FKBP10, FN1,
FNDC3B, FSCN1, FSTL1, GALNT2, GANAB, GCN1, GPC1, GPR107, GTF3C1, H6PD, HDLBP, HEG1, HTRA1, INPPL1, IRS1, ITGB5, ITIH2, ITIH3, KANK2, KDM5C, KHSRP, KIRREL1, LAMB1, LAMB2, LAMC1,
LAMP1, LASP1, LMNB2, LRP1, LRP5, LSS, LZTS2, MEGF8, MGAT4B, MOGS, MRC2, MST1, MST1P2, MXRA8, MYO1B, MYO1C, NACC1, NCOR2, NDST1, NECTIN2, NFATC4, NFE2L1, NIBAN2, NID1, NOMO1,
NOMO2, NOP9, NOTCH2, NUCB1, OBSL1, OSMR, P4HB, PARVA, PCOLCE, PDGFRB, PHRF1, PLCG1, PLOD1, PLXNA1, PLXNB2, POFUT2, POR, PROC, PRRC2A, PRRC2B, PTK7, PTMS, PTPRS, PXDC1, PXDN,
RAB11FIP5, RHBDF1, RP11-958N24.1, RRBP1, SCAF1, SCARF2, SDF4, SEC61A1, SELENON, SEMA4G, SEPTIN9, SERPINF1, SERPINF2, SERPINH1, SH3BP4, SH3PXD2A, SH3PXD2B, SHC1, SKI, SLC12A4, SLC39A14, SLC39A7, SLC4A2, SNX33, SORBS3,
SPTBN1, SUPT6H, SURF4, SYDE1, TAOK2, TBC1D16, TEAD1, TEAD2, TEAD3, TF, TIMP2, TM9SF4, TMEM63B, TNS3, TPM4, TRAM2, TSPAN9, TTYH3, UBFD1, UPF1, VASN, VAV2, WWC2, YAP1, ZC3H7B
